Kinase: BMP2K (BMP2 inducible kinase)
Species: Homo sapiens
Database: KEA3, ARCHS4.coexp library
Content: genes co-expressed with the kinase across public RNA-seq samples

Co-expressed genes (300):
ABCB10 ABCB10P4 ABCC4 ACAP2 ACTR2 ADAMTS14 ADAMTSL4 ADCY7 AFF1 AHNAK AHSP ALAD ALAS2 ALDH1A2 ANK1 ARAP1 ARHGAP31 ARHGAP6 ARHGEF12 ARHGEF2 ASAP1 ASXL2 ATM ATP11B ATP13A3
BACH1 BIRC6 BLTP1 BLTP2 BLVRB BTK C1QC CA1 CAB39 CAT CCDC71L CCR1 CD163 CD2AP CD68 CD84 CEP192 CEP350 CHST11 CIITA CLEC7A CLTC CMKLR1 CNOT1 CPEB4
CPED1 CPOX CR1 CR1L CREG1 CSF1R CTSB CTSS CTSZ CYBB CYFIP1 DAB2 DCAF12 DDI2 DDX17 DENND3 DIAPH1 DICER1 DMXL1 DMXL2 DNAJC13 DOCK10 DOCK11 DOCK2 DOCK4
DOCK8 EHBP1L1 EIF2AK1 ELF4 EMILIN2 EP300 EPB41 EPB42 EPS15 ERAP1 ERBIN ERFE ERMAP FAM117A FAM120A FAM20B FAM78A FCGR2B FCGR2C FCHO2 FECH FERMT3 FKBP15 FLI1 FMNL3
FOXO3 FPR3 GAB1 GAB2 GATA1 GBGT1 GNA13 GNB4 GNS GPBP1L1 GPNMB GPR34 GTPBP2 GYPA GYPB GYPC GYPE HBBP1 HBD HBG2 HECTD4 HEMGN HERC1 HIPK1 HIRA
HK1 HLA-DPA1 HLA-DRB1 HMBS IGF2R IGSF6 IL13RA1 INPP5D IQGAP1 IQGAP2 IRAK3 ITGA4 ITGAM ITPR2 JAK2 KAT2B KCNH2 KCTD12 KDM1B KDM3B KDM7A KEL KLF1 KLF13 KLF3
LAPTM5 LDB1 LGALS9 LHFPL2 LMO2 LNPEP LPCAT2 LPIN2 LRBA LYL1 LYN MACF1 MAN2A2 MAN2B1 MAP3K5 MAPK1 MARCHF8 MBNL1 MED13 MED13L MEF2A MERTK MPEG1 MPP1 MRC1
MS4A4A MS4A6A MS4A7 MSN MTPN MYB MYO9B NAIP NCOA4 NFE2 NIN NLRC4 NOTCH2 NPL NRROS NUDT4 NUFIP2 NUP153 NUP214 OGFRL1 OSBP2 OSBPL8 PAK2 PANK3 PBX2
PDS5A PICALM PIK3AP1 PIK3CG PIM1 PKLR PLCB2 PLEKHO2 PLXDC2 PLXNC1 PRAME PTBP3 PTPRJ RAB3IL1 RAPGEF1 RAPGEF2 RB1 RHAG RHCE RIC1 RNF169 RREB1 SETX SGMS1 SH2B3
SIRPA SLC12A6 SLC25A37 SLC30A1 SLC36A1 SLC4A1 SLC6A6 SLCO2B1 SLFN14 SMCHD1 SMCR8 SMG1 SMG1P1 SMG1P3 SOS2 SP1 SP3 SPG11 SPN SPTA1 SPTB SPTLC2 SSH2 STAB1 STRN
STXBP5 SYK TACC1 TAF1 TAL1 TBC1D2B TBCEL TBXAS1 TCP11L2 TET2 TET3 TFDP1 TFEC TFRC TLCD4 TLN1 TLR1 TLR2 TLR4 TLR6 TLR8 TMEM131 TRAK2 TRIM10 TRIP12
TSPO2 UBAC1 UBR4 UBR5 UGGT1 UHMK1 USP12 USP15 USP24 USP32 USP48 UTRN VPS13C VPS13D WDFY3 WDFY4 WDR26 WDR81 WIPF1 WNK1 XK XPO7 YOD1 ZBTB34 ZC3H11A
